Set: lin-5
Organism: Caenorhabditis elegans
Source: WormEnrichr library PPI Hubs BioGRID 2018
Set type: interaction partners of the named gene

Genes (10):
dlg-1, gpr-1, hsp-4, lin-5, mrpl-11, pat-12, pkc-3, retr-1, rpl-4, spe-26
